Organism: Homo sapiens
Source: DSigDB
Evidence: ChEMBL activity

Targets (1):
- EHMT2 (euchromatic histone lysine methyltransferase 2): Potency 19952.6 nM

Compound: LYCOPENE
